Organism: Homo sapiens
Source: Orphanet rare diseases and associated genes

Associated genes (4):
- SDHD (succinate dehydrogenase complex subunit D): disease-causing germline mutation(s) (loss of function), PMID:24367056
- SDHA (succinate dehydrogenase complex flavoprotein subunit A): disease-causing germline mutation(s), PMID:22972948
- SDHB (succinate dehydrogenase complex iron sulfur subunit B): disease-causing germline mutation(s), PMID:22972948
- SDHAF1 (succinate dehydrogenase complex assembly factor 1): disease-causing germline mutation(s), PMID:19465911

Disease: Isolated succinate-CoQ reductase deficiency
A rare, mitochondrial oxidative phosphorylation disorder characterized by a highly variable phenotype. The severe, multisystemic disease involves brain, heart, muscles, liver, kidneys, and eyes and results in death in infancy. Mildly affected individuals have only isolated cardiac or muscle involvement in the adulthood. Histochemical and biochemical analysis reveals a global reduction of succinate dehydrogenase activity.
Identifier: ORPHA:3208
Parent terms: is a Isolated oxidative phosphorylation complex disorder; is a Mitochondrial myopathy; is a Rare syndromic intellectual disability without multiple congenital anomalies/dysmorphic syndrome
